# RNA 2'-O-methyltransferase activity

Organism: Arabidopsis thaliana
Source: Gene Ontology annotations
Aspect: molecular function
Evidence codes: IEA electronic annotation

Catalysis of the reaction: S-adenosyl-L-methionine + RNA = S-adenosyl-L-homocysteine + RNA containing 2'-O-methylribonucleotide.

Genes annotated directly (3):
- AT4G25730 (FtsJ-like methyltransferase family protein): enables, IEA
- FIB1 (fibrillarin 1): enables, IEA
- FIB2 (fibrillarin 2): enables, IEA

Further genes annotated to more specific terms (3):
- HEN1 (double-stranded RNA binding protein-related / DsRBD protein-like protein)
- AT5G13830 (FtsJ-like methyltransferase family protein)
- AT4G20920 (double-stranded RNA-binding domain (DsRBD)-containing protein)

Identifier: GO:0062105
Parent terms: is a O-methyltransferase activity; is a RNA methyltransferase activity
Child terms with annotated genes: rRNA (uridine-2'-O-ribose)-methyltransferase activity (2); small RNA 2'-O-ribose methyltransferase activity (2)
